# HCC15 LUNG TenPx28

Organism: Homo sapiens
Source: Enrichr library CCLE Proteomics 2020
Set type: proteins with high abundance in a cell line or tissue by mass spectrometry
Resource: https://portals.broadinstitute.org/ccle

Genes (540):
PLP2, TOP2A, PTTG1IP, HLA-DQB2, LEPROT, OGFRL1, RAB27B, N4BP2L1, VNN1, PICALM, ANKLE1, VPS35, NAA20, SLC9A7, GSR, SMURF2, USP7, CDH19, SLC2A8, MOB4, SYNJ1, IDE, CDCP1, TRAF7, SLCO4A1,
KLHDC8B, GCLC, TTC3, RBMS2, XRCC6, NUDT19, GCSAML, RXYLT1, FBXO17, PPP5C, ARRDC3, SMARCD3, TES, GDI2, ABTB3, ZW10, PECR, KISS1, PIP, MTMR10, MYO19, ZNF114, PTPRJ, EPX, CCT7,
FOXRED1, SUPT5H, TMEM181, GTPBP2, CCT8, VTI1A, AGPAT3, CDK17, TENM1, SMOX, LEMD2, SLC38A12, HADHB, IFIT3, ZSWIM9, AMT, TOPORS, DMTF1, PPP1R15B, HIP1, C5orf15, TMEM185B, ICMT, MBOAT7, WDR4,
DOCK9, TRAF2, HSD3B7, TMEM208, RPL26L1, APPBP2, HADHA, SLC1A5, IFITM3, CTSK, SYTL3, MON1A, AKT1, IFIT2, ITPR3, CMIP, TMEM68, TDRD7, MAT1A, ME3, TNFRSF19, GALNT13, MADD, PRKD2, CD14,
ESYT2, HM13, ERCC4, REEP3, NT5DC1, ROCK2, WWP1, TMEM63B, PTPMT1, ATP6V0A2, ACTN4, TMCO1, EHD4, REXO2, IFIH1, THBD, PIWIL1, NDUFB2, PTDSS2, RNF128, PLEKHA2, BAIAP2L1, RAB10, SMURF1, SHROOM2,
GTF2H4, STX12, FUCA1, DGCR2, RETSAT, EPHA2, NKD1, SCAMP2, MCUR1, MYO5C, UFL1, PRC1, HIP1R, PARP16, TRIP11, C17orf75, TNFRSF21, ATP6V0D1, NAT14, STARD3NL, AMDHD1, RARS2, ABCA13, RPL19, SART3,
UQCC4, ACACB, ABHD17A, CTPS1, USP37, DENND10, PLPPR3, SLC9A6, RPS6, KYNU, CMTM3, CCNYL1, PGM2L1, WDR11, TRIM31, TEDC2, ABCC2, SMC6, CTAGE1, SHTN1, TCIRG1, TJP1, SSB, SULT1A3, MYBPH,
DNAH2, PLLP, PRKAG1, PCDHGB7, CHLSN, MGAT5, AP2S1, GRID2IP, NLRX1, RSAD2, NFE2L3, ANAPC7, PCDHB11, RHOB, TNK1, RRAGA, GLCE, AFAP1L2, HERC5, CYP4F12, CNIH1, TGFBR2, DECR2, QNG1, MERTK,
NQO1, PFKP, IP6K2, TMEM101, ARPC1A, GTF2H3, FKRP, IPCEF1, NFXL1, ETNK2, BLVRA, PLEKHA6, CCT4, COL6A5, MTERF4, KLHL5, FUCA2, CLIP1, GLA, CHTF18, SPPL2A, RAB15, RPL27A, PPP1R37, PI4K2A,
PDE4D, SLC11A2, HEATR3, HACD1, CPLX2, PGD, CYP3A7, HOXB9, EPHA6, IFIT5, DTYMK, CSNK1G2, PEX16, RAB35, SLC27A2, SLC25A6, SP110, ELP1, SLC16A6, CES1, DMD, FKBP15, FAM241B, GCLM, ASB1,
TGFBRAP1, INF2, S100A5, PCDH7, AACS, TALDO1, SP140L, CS, EEF1AKMT2, CAPN1, RAB5C, COASY, NNMT, SLC31A1, STX5, DDX46, NIPA1, TRAM1, DNAJB4, AP1S3, TMEM214, SNX6, FBXO6, CDC23, HACD3,
TMEM87A, ZNF316, PPM1K, TGM5, FBXW2, CYB561A3, PC, GNA13, CLN3, TENT4A, ITGA1, MTARC2, FERMT2, TWF1, GLRX, TMEM245, RELL1, DSCC1, AIFM2, SPAG1, STN1, PHYHD1, SYTL4, CISD1, KLHL41,
FANCG, ERCC8, ESRP2, ME1, CDK10, ST3GAL5, VAMP2, CERS5, ZDHHC18, CHUK, SCAMP4, DNM3, MYO1D, CYP4F11, ITGB5, NXN, SLC2A3, GJC1, PON3, SPATA20, OAS3, IFI44, HSPB8, SCYL1, KCNMA1,
SLC35F6, TNS4, MYO1E, SPTBN4, ADCY9, ORC1, PDXK, PRSS57, GLO1, PTPRCAP, GRAMD1B, ISG20, TNFAIP2, BBC3, AP2A2, THEMIS, CFAP20, ABCC1, TEAD1, KICS2, ATP1B1, SLC38A2, FANCL, ZWILCH, PRKDC,
DCAF11, ZNF776, HPD, CYP24A1, SNTB2, FLRT2, DYNC1LI2, YIPF5, PNPT1, SLC48A1, IGF2BP1, COMMD7, LAPTM4A, LIMCH1, TJP2, IFNGR1, PI4K2B, CCT3, RP2, WHAMM, TAFAZZIN, CTDSP1, FAM199X, SNX9, IARS2,
GNPNAT1, EFHB, WASHC4, UTRN, ABCD1, G6PD, ATP2B2, ZNF185, STING1, CCT6A, FER1L5, CSNK2A2, UEVLD, SPECC1, TMEM160, PLEKHA7, ALG9, BCL2L1, SLC30A6, MYO1F, ECHDC3, APBA1, ZBTB3, WDR19, SNAP91,
OAS1, FAM111B, EPDR1, NMT1, AMN1, FGD4, UGCG, MX1, KNTC1, METTL1, PIGQ, LTA4H, SLC6A6, CDC27, VPS26A, AP4M1, TCP1, BMPR1A, GET1, ERCC2, ORAI1, EIF2AK2, ACTR3B, PALM2AKAP2, SLC39A1,
PEX3, NDFIP1, TNFRSF12A, FANCF, PDLIM3, ELK3, MEF2B, TNIK, TRIM16, CEBPZ, RAD50, MMS22L, HLA-DRB5, IQGAP2, ANXA1, MFAP3, NLN, CYSTM1, PDE4A, IGHG3, AGA, MTHFS, SLC37A1, CYP2S1, PTPRB,
CDC42BPB, TXNRD1, NQO2, TRPM6, NDOR1, TSPAN13, NFKB2, CISD3, MID1, TNFRSF10A, DYM, CHM, KBTBD4, AXL, SAMHD1, NIBAN2, FANCA, SLC2A1, PSEN2, PML, NEDD4, SPATS2L, RPL10, TMEM62, RIN3,
ATL3, BRI3, ABCG2, MTCH2, NEMP1, VWA3B, QPCT, RNF149, SLC61A1, CDC42BPA, IDH3G, BCS1L, SUSD6, ITPRID2, SEC24C, ELP3, ZMYM6, CACNA1C, CXCL8, PDZD2, CUL4B, ABCC3, TMEM135, LMBRD1, NKD2,
GOLT1B, CTC1, SPNS1, COQ6, SLC7A11, OGDH, POR, EPS8L2, ECI1, NKAP, IFIT1, IQGAP1, ZCCHC4, PHKA1, ZCCHC2, ACSL3, THUMPD1, VAMP7, MAPK13, ALDH3A1, ERO1A, DDX39B, RDX, KRT72, CCDC93,
ZFPL1, IL1A, SEPTIN10, DPAGT1, SGPL1, ANKFY1, SLFN11, BLVRB, ACACA, CFL2, YIPF1, PTGR1, EPB41L4B, EPHX1, ZKSCAN2
